# Retinal detachment

Organism: Homo sapiens
Source: Enrichr library Jensen DISEASES
Set type: genes associated with a disease
Resource: http://diseases.jensenlab.org/

Genes (26):
- ADAMTS18 (ADAM metallopeptidase with thrombospondin type 1 motif 18)
- COL11A1 (collagen type XI alpha 1 chain)
- CRYAA (crystallin alpha A)
- DEFB127 (defensin beta 127)
- ESCO2 (establishment of sister chromatid cohesion N-acetyltransferase 2)
- FANCG (FA complementation group G)
- FGF2 (fibroblast growth factor 2)
- FZD4 (frizzled class receptor 4)
- GFAP (glial fibrillary acidic protein)
- HSA-MIR-374A-3P
- KCNJ13 (potassium inwardly rectifying channel subfamily J member 13)
- LRP5 (LDL receptor related protein 5)
- MIR4660 (microRNA 4660)
- NDP (norrin cystine knot growth factor NDP)
- OPTN (optineurin)
- PAX6 (paired box 6)
- RBP3 (retinol binding protein 3)
- RHO (rhodopsin)
- RLBP1 (retinaldehyde binding protein 1)
- RS1 (retinoschisin 1)
- TGFB1 (transforming growth factor beta 1)
- TGFB2 (transforming growth factor beta 2)
- TSPAN12 (tetraspanin 12)
- VCAN (versican)
- VEGFA (vascular endothelial growth factor A)
- ZNF670 (zinc finger protein 670)
